# ELK4 (ETS transcription factor ELK4)

Organism: Homo sapiens
Source: ChIP-Atlas target genes
Method: ChIP-seq peaks within 1 kb of the transcription start site, averaged over public experiments; at most 1,000 genes are listed

Genes ranked by mean peak score (1000):
MAP3K14, EGR1, EGR2, IRF3, BCL2L12, MIDEAS, ZNF408, ARHGAP1, MTRNR2L8, MTRNR2L2, SCNM1, LYSMD1, SURF6, TADA3, ARPC4-TTLL3, ARPC4, FOS, RPL32, SIRT6, ANKRD24, NR1H2, SF3B6, FAM228B, FAM32A, NDUFS3,
KBTBD4, MCL1, RIMOC1, RAB11B, ULK4, PNN, NUDT2, KIF24, RGPD2, RGPD1, MAP3K7, ING4, TMBIM6, ZNF165, SRD5A1, ODF2, NCOA7, STOML2, PTGS2, ADPRHL1, MRPL10, LRRC46, RPL37, CHERP, FASTKD4,
RPS7, TNPO3, SEC14L1, SYCE3, SNRPB2, RPL24, SNRPB, ISY1-RAB43, ISY1, STYXL1, CCT5, ATPSCKMT, EIF2S1, ATP6V1D, EXOC2, RPS6, SNRPE, DDX39B, PDCD6, NFX1, TRAPPC2, OFD1, SKIC2, NELFE, DECR1,
ZNF696, CALR3, C19orf44, LENG8, UTP25, GTF2A1, PDE12, BCL10, VPS72, XPOT, CARS1, PPIP5K2, GIN1, UBL7, FBXW2, SNAP29, PI4KA, METTL3, MEGF8, MORC3, ENDOV, TRAF7, NDUFS1, EEF1B2, GOLGA3,
SAXO1, RRAGA, PPEF1, SAP30BP, RECQL5, GSPT1, AAR2, CCNL1, YARS1, S100PBP, SREK1, ATG101, RBM19, ECH1, USE1, KDM5A, CCDC77, TUT7, BRIX1, POLA1, B3GAT3, MRPS23, SCAND1, SFSWAP, METTL18,
FIRRM, GPR108, COPS7A, RPL21, ZBTB45, ITPRIP, AP1S2, GNAI3, WFDC3, DNTTIP1, TRMT112, PRDX5, IPO4, UBXN6, LUC7L2, FMC1-LUC7L2, GRPEL2, RPS26, PDLIM5, NR4A1, EIF3D, TAF12, SECISBP2, ARF4, XKR7,
GEMIN8, ZDHHC6, VTI1A, ALG10B, DYNLT2, ERMARD, FMC1, WASL, IPPK, CHAMP1, ING1, SLC4A7, EIF1AD, BANF1, CRTC2, GOLGA1, AURKAIP1, DR1, SCYL3, MTRNR2L9, NSA2, GFM2, RBSN, TOR1A, RAD51AP2,
MVB12A, TMEM230, GTF2H3, EIF2B1, PSRC1, SOWAHC, SEPTIN10, RGL2, ATF4, RPL38, NRAS, PIGW, MYO19, BLOC1S5, TAF3, MED18, PPP1R35, RPF2, COMMD2, KLHL18, KIF9, XAB2, NME7, BLZF1, ZNF384,
CCAR2, MTRNR2L10, KLHL20, TMEM208, FBXL9P, XRCC5, NDUFS5, DDX19B, CTU1, THUMPD3, PURB, DPP9, CORO1C, RPS3A, MED17, ZNF335, TTC13, TOMM6, ZMPSTE24, LRRC61, ACTR3C, ZC3H10, ADAM17, HOMER1, CWC25,
C19orf25, TAF13, RBBP5, LDAH, PPP1R11, SF3B5, NSUN5, CHMP3, SLX1B, SLX1A, BOLA2B, BOLA2, TMEM60, PHTF2, COXFA4, MAP3K13, MUL1, TPRKB, TSSK6, NDUFA13, HARS2, HARS1, KCTD5, TUT1, RBM3,
LIMA1, CAPN15, ERCC5, ARPC3, HEXA, ZNF593, C1orf232, BOLA2-SMG1P6, TPD52L2, ZNF687, B4GALT1, GTF2H2C_2, NPAS4, COPB2, PCM1, RPL29, UBLCP1, TXNDC17, KIAA0753, SPATA33, MTMR14, PALB2, DCTN5, LRRC8A, KYAT1,
SNRPC, CCNT1, TIMM23, RER1, MORN1, CEP20, XRCC4, TMEM167A, SLC33A1, STX16, UQCRH, LRRC41, SNRPD1, P4HB, RFWD3, NIP7, COG8, TYW2, THAP1, MDM4, TIMM10B, ARFIP2, OXNAD1, DPH3, BLOC1S1,
TINF2, ZSCAN9, UBA2, CLP1, PWWP3A, SF3B3, NCSTN, COPA, COG4, WDR83OS, WDR83, VPS25, EIF2AK3, GABPB2, NDUFB3, HYCC2, SLC25A44, PIBF1, DIS3, PIGBOS1, PIGB, IMMT, TBL3, SKP2, LMBRD2,
RBM22, GTF2H2, VMA12, POLDIP2, PRRG2, NOSIP, ZNF184, STEEP1, KRR1, TSR3, GNPTG, SMG5, RAD50, WDR36, GPR137, H4C3, SETD5, TMEM258, FEN1, INSM2, CAP1, RAPGEF6, USP32, RB1CC1, PARG,
RPL27A, RAD51AP1, FERRY3, IQSEC3, SETDB1, RPL12, LRSAM1, KHDC4, FANCL, OSGIN2, EXOSC4, ATG16L1, NOC3L, PAIP2, NCBP2AS2, NCBP2, COG3, TRIP4, SENP1, PFKM, GPATCH4, SENP7, SNAP47, JMJD4, TIMM10,
RUBCN, SLC35A4, GTF2H2C, APBB3, AP3S2, TOGARAM1, RBM28, OTUD7B, KMT5A, KLHL28, SLC39A9, ERH, CYP4V2, MYL12B, AQR, RPAIN, NUP88, TSSC4, SLC25A33, GALK2, COPS2, RAB11A, LONP2, ABCC11, RIC8B,
TRMT44, ACOX3, PEX12, C2orf42, GOSR2, FBXW9, METTL15, KIF18A, SERP1, EIF2A, PGS1, DDX5, STAU1, EXOC5, AP5M1, ALG10, POLR2M, RPL10, MRPL24, MCAT, TMEM9B, LSG1, TAF1B, REXO4, HSPA9,
U2SURP, MYG1, UQCC4, TRIP13, BRD9, ARK2N, NME1-NME2, NME1, DDX19A, MAN2C1, SPG11, VIRMA, MTRNR2L6, TEX10, CLPTM1, UMAD1, THOC5, LTO1, UBE3B, MAGOH, SDHAF3, ZNF529, POM121, CBLL1, TMA7,
CCDC51, MFAP1, GABPA, ATP5PF, NUF2, DMAP1, SH2B1, NUP214, USP19, LRRC47, ZNF875, STMN3, MTRF1L, LOC100289561, POLI, ZNF668, ZNF646, COX8A, VPS13B, RPL35A, DRC9, MED31, C17orf100, RCC1, PHB2,
NUP58, H2AC19, H2AC18, SF3A3, KIFC1, ITGB3BP, EFCAB7, BCL2L1, PUF60, MRPL20, NDUFAF1, BOD1L1, TM9SF2, ELP6, CLTC, TPK1, SEC22B, IP6K2, SLC35E1, PEX2, RPS27, ANKRD17, MRPS18B, SDHAF2, LAS1L,
CPSF7, PAK1IP1, C6orf52, C12orf57, CYSRT1, NUTM1, NOP10, BTBD1, VPS52, RPS18, YJU2, HIGD2B, BBS4, SHOC2, RBAK-RBAKDN, RBAK, BBIP1, DDT, ZNF84, SSR3, FSIP1, CSNK1A1, ADPRS, MOCS3, FCF1,
DPM1, AREL1, NR4A2, UNC45A, RPS3, NDUFS7, SUPT7L, SLC4A1AP, BRAP, ACAD10, GLYCTK, UBXN8, CDKL3, ZNF277, DOCK4, ERCC6L2, STK4, SYVN1, STAM2, PLAC8, MTMR9, C1QBP, GTPBP3, GTF2IRD2B, OVCA2,
DDX27, FBXO38, ZKSCAN1, ST7L, CAPZA1, MRPL52, PPIL4, SMIM15, SLC25A32, DCAF13, RUSF1, UTP3, UFD1, CDC45, WDR74, TECPR1, DDX46, CELSR3, RPS16, RBM34, GAPVD1, UBXN2B, FBXO22, TXNL4B, TRAPPC12,
DHX38, TIGD6, SPRING1, RNFT2, HMGXB3, COX7A2, SSBP1, PYM1, NUDCD3, PPIL3, NIF3L1, STAT1, ZSCAN16, SUDS3, DBNL, MTMR2, STMP1, PPAN-P2RY11, PPAN, CFAP36, PSMD12, MOB3C, LSM5, SUPT16H, NOL11,
SLC60A2, PHF5A, CDK11A, ACO2, CCDC174, TRMT6, RAD51, MCM8, PCNP, UTP11, GATAD1, PRMT3, CDK11B, NR1H3, LTN1, ACP2, CCNDBP1, RUNDC1, PTGES3L-AARSD1, PTGES3L, WDR35, MRPS21, CCDC9, SEC24A, SRSF7,
ZNF557, SUPT6H, SDF2, MIER1, DNAI4, ZKSCAN8, TM2D1, DIAPH1, SMG7, NUP107, UTP23, APPL2, SETD6, ESCO1, RMND1, DCPH1, H4C9, CLN5, C19orf53, POLR2C, DDX42, CCDC47, SNX3, PRKAR1A, PDAP1,
INTS1, BUD31, PRR3, LYRM2, GNL1, PRKAR1B, BLOC1S4, THG1L, MITD1, RRS1, CHCHD5, STK16, SLC25A53, RIOK1, GLB1L, CAGE1, ZNF473, VRK3, SCAMP4, PIH1D1, FBH1, ANKRD42, ANKRD16, ADAT3, DEPDC1B,
TMEM38A, SMIM7, MARS1, ARHGAP9, PTRHD1, CENPO, SELENOH, SLC45A4, PSMA5, GHDC, APEH, SHC1, CKS1B, WDR24, MTIF2, TATDN3, NSL1, MRPL44, RPIA, HTR5A, RSL24D1, ABI2, EIF3F, SLC30A6, MON1B,
ZSCAN25, BMS1, TBPL1, TFAM, SRA1, CLPTM1L, SLC35F5, EFTUD2, DNAAF19, MTBP, MRPL13, CCT2, ZNF425, ZNF398, OGFOD2, TPR, ODR4, PLEKHG2, ACTR2, EBNA1BP2, CFAP57, NECAP2, SNRNP200, DDTL, APRT,
PRKAG1, MRPL48, LLPH, ARPC2, RNGTT, WDR90, DUSP2, TRUB2, HIKESHI, COQ4, TMCO1, RRP9, PARP3, C6orf89, ARID3B, ZNF221, WDR73, COG7, KDM5C, ATR, WDR45B, RABGEF1, CAPN10, CSNK2A1, ANKRD13D,
ZNF791, ZNF490, WASHC5, TANK, NSMCE2, MOSPD3, ALDOA, XPC, SIKE1, LSM3, KDSR, RAB5IF, SLC39A13, CCNH, SNX12, EXOSC3, AADAT, TATDN1, NDUFB9, SNIP1, FLAD1, ZNF780A, NSUN3, DHFR2, PRKAB1,
LAMTOR5, SCFD1, MRPL3, CD2BP2, ZNF497, RPL11, ACTB, MAPK8IP3, TFB2M, CNST, BAG6, LEKR1, TAF1D, FANCD2, BKGD, YIPF2, TIMM29, MRPS34, EME2, PGBD4, KIF23, EMC7, ZNF622, WDR55, PAFAH1B2,
LMAN2, AP5Z1, NAA35, CTSC, STX4, PARD6B, TOMM22, SLC24A1, INTS14, PIGO, MEF2A, SNAP23, MTMR4, MRPL27, FDPS, EME1, UGGT1, RRM1, ZNF143, SMARCC2, LSR, DNMT1, FRA10AC1, NCAPD2, MRPL51,
RABL2B, GLRA1, COPS9, DNAJC14, GTF2IRD2, SNRPG, SNAPC5, MPZL3, ATP13A1, RSPH3, RPS19, NUDT1, MRM2, ZBTB6, TMEM222, PSMD9, IKZF4, HPD, PPME1, C2CD3, VIPAS39, AHSA1, COX6A1, RTEL1, POM121C,
UNC50, SYF2, COA5, THADA, GPANK1, CSNK2B, MRPL54, CYTH2, APBA3, M6PR, KLRG1, NGRN, NOLC1, ADRM1, ALG14, VPS26C, SRFBP1, ATIC, PRPF6, LOC101927572, ALKBH6, BCDIN3D, MAK16, FBXW11, SSR2,
NQO1, PPP1R15B, GABPB1, COPS5, SRP54, C11orf24, POLDIP3, HSPE1-MOB4, HSPE1, HSPD1, TM9SF4, STK35, RBM45, NSUN6, ZNF239, RAD23A, NONO, MCM7, AP4M1, RRAS, SLC4A2, CDK5, UBR1, MRPL12, DMTF1,
EPN1, C9orf40, TMEM138, CYB561A3, RPLP2, PTPN23, EIF2S3, PTER, PLGRKT, TAF7, WHR1, OPA1, FBXO31, DXO, COMMD4, RAB37, IQCH, AAGAB, NXT2, SPTLC1, RPL19, PFKFB3, MEIG1, MAD2L1BP, E2F4,
SKIC8, INTS4, ZNF7, MTG1, RHOT2, PIK3R2, FAM156B, FAM156A, CYB5R4, CSTF2T, SPSB3, PCGF1, EIF2B2, STK11IP, PIH1D2, NKAPD1, MRPL21, IGHMBP2, RPS14, EIF3G, CCP110, RFC4, EIF3H, EDC3, ATXN2,
RPL26L1, FAM161B, COQ6, SRSF5, RABGGTA, MRPL53, TMEM101, TPGS1, INTS12, GSTCD, LENG1, SF3B2, PREPL, CSNK1G1, CAMKMT, USP20, SPHK2, RPL18, DDX47, C9orf78, SHPK, DDX11, CXorf38, CTNS, FAF2,
TM2D3, PHF23, OTUB1, MINDY3, EIF5A2, ZNF197, FLOT1, CDK13, CHORDC1, MED11, NEK9, MINPP1, EID1, TMEM102, ZNF200, EPHA10, COX6B1, NUDT5, CDC123, TOP1MT, RALY, PGK1, PDRG1, NBPF11, SEC11A
